Disease: mitochondrial DNA depletion syndrome 19
Species: Danio rerio
Database: Alliance of Genome Resources disease annotations
Description: A mitochondrial DNA depletion syndrome that has material basis in compound heterozygous mutation in the SLC25A10 gene on chromosome 17q25.3.
Identifier: DOID:0070450
Synonyms: MTDPS19; SLC25A10-RELATED CONDITION
Parent terms: is a autosomal recessive disease; is a mitochondrial DNA depletion syndrome
Evidence codes: IEA electronic annotation

Associated genes (2):
- slc25a10a (solute carrier family 25 member 10a): implicated via orthology, IEA based on SLC25A10 (Hsa)
- slc25a10b (solute carrier family 25 member 10b): implicated via orthology, IEA based on SLC25A10 (Hsa)
